# cardiocyte differentiation

Organism: Homo sapiens
Source: Harmonizome dataset GO Biological Process Annotations 2015
Set type: biological process

The process in which a relatively unspecialized cell acquires the specialized structural and/or functional features of a cell that will form part of the cardiac organ of an individual. (Gene Ontology, GO_0035051)

Genes (35):
- SLC9A1 (solute carrier family 9 member A1)
- TBX3 (T-box transcription factor 3)
- TGFB2 (transforming growth factor beta 2)
- SMAD4 (SMAD family member 4)
- KDM6B (lysine demethylase 6B)
- CRIPTO (cripto, EGF-CFC family member)
- NKX2-5 (NK2 homeobox 5)
- EOMES (eomesodermin)
- NRG1 (neuregulin 1)
- MEF2C (myocyte enhancer factor 2C)
- SRF (serum response factor)
- CACYBP (calcyclin binding protein)
- IFT88 (intraflagellar transport 88)
- CALR (calreticulin)
- RARB (retinoic acid receptor beta)
- MYOCD (myocardin)
- TSC1 (TSC complex subunit 1)
- ISL1 (ISL LIM homeobox 1)
- GATA6 (GATA binding protein 6)
- ECE2 (endothelin converting enzyme 2)
- SOX17 (SRY-box transcription factor 17)
- NOX4 (NADPH oxidase 4)
- CBY1 (chibby 1, beta catenin antagonist)
- SOX6 (SRY-box transcription factor 6)
- ITGB1 (integrin subunit beta 1)
- BMP2 (bone morphogenetic protein 2)
- TBX5 (T-box transcription factor 5)
- NOTCH1 (notch receptor 1)
- SOX18 (SRY-box transcription factor 18)
- RXRA (retinoid X receptor alpha)
- RARA (retinoic acid receptor alpha)
- IFT20 (intraflagellar transport 20)
- RXRB (retinoid X receptor beta)
- MESP1 (mesoderm posterior bHLH transcription factor 1)
- REST (RE1 silencing transcription factor)

Link: http://amigo.geneontology.org/amigo/term/GO:0035051
